Regulatory protein unspecific (RGP)
Therapeutic Target Database, clinical trial target



Drugs by highest clinical status
Phase 3: Visilizumab
Phase 1/2: NI-0401
Terminated: MEDI-500 (modulator)
